Organism: Homo sapiens
Source: DisGeNET, all sources
Class: Disease or Syndrome

Score 0.3 or more (18):
SCARB2 CHD2 ATN1 KCNC1 NEU1 SERPINI1 PRNP TSC1 EPM2A GOSR2 CERS1 AFG3L2 SACS CLN6 PRDM8 TBC1D24 LMNB2 NHLRC1

Score below 0.1, mostly text-mined (2):
GBA1, GBA1LP

Disease: Action Myoclonus-Renal Failure Syndrome
UMLS: C0751779
